PMC1924866__F5
Homo sapiens, Harmonizome dataset PFOCR Pathway Figure Associations 2024

Striped view of multiple time-point comparisons (Pathway Figure Optical Character Recognition, )

Study: PMC1924866
Link: https://pfocr.wikipathways.org/figures/PMC1924866__F5.html
Set type: pathway
Association: protein-pathway associations extracted from figures in published literature
Measurement: association by literature curation

Genes (29):
PTGS1, EDNRB, HPGD, PTGER1, CYP11A1, TBXAS1, PTGIR, ANXA8, EDNRA, HSD11B1, HSD11B2, ANXA2, PLA2G4A, ANXA4, PTGDR, PTGFR, ANXA5, TNF, PTGER4, EDN1, PTGER2, PTGS2, PTGIS, TNFRSF1A, PTGDS,
PTGER3, ANXA3, ANXA6, ANXA1
